# aspartate transmembrane transport

Organism: Bos taurus
Source: Gene Ontology annotations
Aspect: biological process
Evidence codes: IBA biological aspect of ancestor; IEA electronic annotation

The process in which aspartate is transported across a lipid bilayer, from one side of a membrane to the other.

Genes annotated directly (3):
- SLC3A1 (solute carrier family 3 member 1): involved in, IEA
- SLC25A12 (solute carrier family 25 member 12): involved in, IEA
- SLC25A13 (solute carrier family 25 member 13): involved in, IEA

Genes annotated directly: involved in, IBA (4):
LRRC8B LRRC8C LRRC8E SLC25A22

Further genes annotated to more specific terms (8):
- SLC1A6 (solute carrier family 1 member 6)
- SLC1A5 (solute carrier family 1 member 5)
- UCP2 (uncoupling protein 2)
- SLC1A3 (solute carrier family 1 member 3)
- SLC1A2 (solute carrier family 1 member 2)
- SLC1A7 (solute carrier family 1 member 7)
- SLC1A4 (solute carrier family 1 member 4)
- SLC1A1 (solute carrier family 1 member 1)

Identifier: GO:0015810
Parent terms: is a amino acid transmembrane transport; is a C4-dicarboxylate transport; is a acidic amino acid transport; is a nitrogen compound transport; is a carboxylic acid transmembrane transport
Child terms with annotated genes: D-aspartate transmembrane transport (2); L-aspartate transmembrane transport (11)
